# electron transfer flavoprotein complex

Organism: Canis lupus familiaris
Source: Gene Ontology annotations
Aspect: cellular component
Evidence codes: IEA electronic annotation

A protein complex facilitating the electron transfer from an acyl-CoA molecule to ubiquinone via its flavin adenine dinucleotide (FAD) cofactor. Usually contains an alpha and a beta subunit and the structural cofactor adenosine monophosphate (AMP). Part of a system that oxidizes an acyl-CoA molecule and reduces ubiquinone and other acceptors in the electron transport system.

Genes annotated directly (2):
- ETFA (electron transfer flavoprotein subunit alpha): part of, IEA
- ETFB (electron transfer flavoprotein subunit beta): part of, IEA

Identifier: GO:0045251
Synonyms: ETF complex
Parent terms: is a protein-containing complex; part of cytoplasm
